regulation of hemopoiesis
Homo sapiens, miEAA, miRPathDB GO Biological process mature

microRNAs (54):
- hsa-miR-574-3p
- hsa-miR-652-3p
- hsa-miR-135b-5p
- hsa-miR-34b-5p
- hsa-miR-18a-5p
- hsa-miR-17-5p
- hsa-miR-130a-3p
- hsa-miR-125a-5p
- hsa-miR-139-5p
- hsa-miR-146a-5p
- hsa-miR-378a-3p
- hsa-miR-148a-3p
- hsa-miR-218-5p
- hsa-miR-23b-3p
- hsa-miR-125b-5p
- hsa-miR-1181
- hsa-miR-186-5p
- hsa-miR-449a
- hsa-miR-210-3p
- hsa-miR-429
- hsa-miR-127-3p
- hsa-miR-331-3p
- hsa-miR-106a-5p
- hsa-miR-221-3p
- hsa-miR-145-5p
- hsa-miR-214-3p
- hsa-miR-29a-3p
- hsa-miR-96-5p
- hsa-miR-543
- hsa-miR-133a-3p
- hsa-miR-155-5p
- hsa-miR-21-5p
- hsa-miR-200c-3p
- hsa-miR-34a-5p
- hsa-miR-93-5p
- hsa-miR-29b-1-5p
- hsa-miR-101-3p
- hsa-miR-200b-3p
- hsa-miR-675-5p
- hsa-miR-144-3p
- hsa-miR-205-5p
- hsa-miR-146b-5p
- hsa-miR-92a-2-5p
- hsa-miR-320c
- hsa-miR-29b-3p
- hsa-miR-9-5p
- hsa-miR-34c-5p
- hsa-miR-223-3p
- hsa-miR-182-5p
- hsa-miR-153-3p
- hsa-miR-23a-3p
- hsa-miR-324-5p
- hsa-miR-200a-3p
- hsa-miR-27a-3p
